Organism: Homo sapiens
Source: Harmonizome dataset ENCODE Histone Modification Site Profiles
Set type: histone modification site profile
Association: gene-histone modification site profile associations by modification of histone near gene in cell line
Measurement: histone DNA-binding by ChIP-seq

Genes (2161):
AAMDC, ALDH3B1, ODAD3, C14orf39, BABAM2, YJU2B, ABCC3, ARHGAP27, ACBD3, ANO10, APPL2, CENATAC, BLOC1S4, GPRASP3, ATP6V0B, CCDC78, ATP5PO, ATXN3, ABCC6P2, ACYP1, B3GALNT2, CDC20, CAV1, CDK5RAP3, ANKRD10,
CDCA8, FAM241B, BUB1B, ABCC1, ATG4B, ANAPC11, MISO1, ANKRD13A, ALKBH1, ARFGAP1, BCAT2, BMPR1A, BCL2L1, ATP6V1G2, CACNA1C, BOLA3, CIMIP5, ARHGDIG, ADAM19, TMEM266, BAALC-AS2, ADAMTS3, ATP11B, TMEM250, C1orf116,
AGMAT, VPS50, AMPD3, ATP6V1F, C16orf95, HAPSTR1, INAVA, BRSK2, ADCK2, B4GALT1, FERRY3, ATP1B2, ALDH4A1, C5orf15, CA4, BRCC3, BAG5, CCNJL, CCDC124, CCDC77, BET1L, C18orf54, ATP5MC2, CDC42EP3, ACP5,
ACP6, CCDC150, ANKRD63, ATP6V0E2, ATP6V1A, BLZF1, FAM120A2P, AMPD2, AZIN2, MAIP1, ARRDC2, ALPK1, ALG3, BTD, CBR1, DEMA1, ANAPC13, ARRDC1-AS1, ABHD15, CEMP1, ARHGAP24, BCO1, ARHGEF3, ATP5F1A, ANAPC1,
CCT2, ATAD2B, APOL6, AARD, ARNT2, ARHGAP21, CLMB, ATG4A, CCDC85C, AGTPBP1, ACTB, CFAP77, CBX5, ALOX12P2, CABLES1, ANKLE2, ADORA2B, AEBP2, AP1S2, CDC45, BTBD9, ANKRD53, PHAF1, TRAPPC14, ATR,
ATXN7, CDC40, CCAR1, CDHR1, VPS35L, CASP10, C1orf94, BEX1, MOSMO, ZNG1E, BRME1, ARRDC3, CCDC184, BOD1, BTN2A3P, SNHG28, ANXA6, LTAP1, ANKRD42, RTRAF, B3GLCT, ACAT1, SPACA9, CCL2, CCT3,
SPMIP5, BTN3A3, BCKDHA, NKAPD1, BAIAP2L2, ASAP3, AP1AR, CAMK2N2, ANGPT1, ADCY3, CCT6B, C8G, CALM1, ACTR6, CALB2, TEDC2, CCDC87, ADPRS, ARHGAP8, ALKBH8, CBS, ATP1B1, CAB39L, APBB1IP, CABCOCO1,
CCDC3, CCPG1, C1orf174, BPHL, ADAM17, CACTIN-AS1, CDH7, ADSL, CAPRIN2, ASB16-AS1, ARID3C, ADAMTS12, AP4S1, ALMS1, BCL6B, ALDH9A1, ABCA17P, CAPG, CCDC68, CFAP65, ATP7B, ANXA7, ACMSD, ANKRA2, ATG5,
ARL15, ARSJ, CBLL1, IHO1, ASL, ARMCX6, CCDC59, CBR3, ABCF2, AAR2, MTNAP1, ARSB, HIKESHI, ADD2, BRIP1, TEDC1, HDIP1, ASPH, BTN2A2, ATP5PF, CCDC9B, CHCT1, ASB9, ANXA1, AP2M1,
CCDC14, ANGPTL4, ABCG4, ARL10, ACOT4, BOD1L1, CDH10, CDK2AP1, ANKRD36BP2, ARHGAP19, ADAM23, BRD9, INSYN1, CCNYL1, ABRACL, ARPC1A, C6orf62, ADCY9, CCNA1, KYAT3, ANKRD1, BZW2, ADCY1, ARID5A, CAMKK2,
CD46, BIK, C1QTNF4, BUB1, BCL6, BLOC1S1-RDH5, CCDC83, ACAP3, BACH2, ATXN7L3B, C3orf18, CZIB, CDC42SE2, ACACA, CD72, ACAA1, C1orf53, BAZ1A, CCNT1, AP2A1, ACAD11, NCBP3, C5orf22, CACUL1, ABCC6,
AHSA2P, ARL1, FAAP100, ARMC7, ALDH2, BCAS2, ARHGEF18, REX1BD, POPDC1, CDH4, ADISSP, CCNL2, AFMID, C5orf34, CASC2, AKAP8L, B4GALNT1, ALG10B, ATP6V0A1, ZNG1B, BHLHE22, BACE1, BBS10, ADM2, ATP6V1G1,
CADM4, CELSR3, CDON, C2orf42, AKAP12, ASRGL1, C1orf159, BUD13, ACBD4, ATP6V1D, CDK13, ACSM3, CALD1, ADGRV1, CFAP410, BCAR3, ARL5C, ARID5B, AK3, EMSY, AGAP1, FAM241A, AASS, CASC3, CDC6,
AFTPH, CCSER2, COA8, ATXN2L, DEPP1, ARIH1, ATRNL1, CCDC74A, AK2, BHMT, AURKAIP1, CA5BP1, B4GALNT4, CDC42BPG, CD164, ATG3, GON7, ATP13A2, ARL5B, AOX1, ARHGEF2, CA10, CCDC178, ACIN1, ANKEF1,
CAMSAP1, AP2S1, CCDC61, CCP110, ATP8B3, ANAPC10, C2orf68, C15orf61, ATPAF1, CDK9, ASB3, ARMC9, ACAN, ANAPC16, ANKRD18A, ASB8, CCT4, CCDC181, CCDC47, C1orf115, ACVR1B, BAHD1, C22orf23, C1orf220, C11ORF48,
ATP1A3, ARF1, AP1S3, ATP6AP2, ATP6V0CP3, BHMT2, BAD, ARMC3, ATE1, CACNB3, BIN3, ARFRP1, AGL, ANKRD20A2P, AFG3L1P, DNAI7, ARMCX2, AGA, CEBPA, BTBD8, ASB7, AKR7A3, AGPAT2, ABCA1, ADPRH,
BRD3, YJU2, BTN2A1, ARHGEF39, C12orf43, CCDC159, APEX1, BDP1, ASXL1, AKAP9, CACNA1D, CECR7, CCDC170, ADA, ASCC3, ATF1, CAP2, BCO2, CAHM, CHLSN, AAMP, BTC, B4GALT7, APMAP, ADAM11,
CFAP90, CASKIN2, ARIH2, ARL6IP1, ACTL6A, CENPK, AMZ2P1, ARMCX4, CACNB1, ACE, ARPC5, ATRX, BKGD, ATP2B4, CFAP418, ACADM, ADCY4, ABCD1, NICOL1, APBA3, BMERB1, FNDC11, LINC02872, CCDC71, CAPZB,
ACTRT3, AGK, ANKS1B, BCAR1, ANKRD31, B4GALT6, CA5B, C1QL1, APH1B, ALS2, ANKFY1, DGLUCY, BAG1, BMS1, ABCB9, ATXN2, CCDC175, ANKRD26, ADAM32, ARL8B, ACADS, AP2B1, ARPC3, ATF4, C10orf67,
CCNK, CCDC117, ASCC1, BID, BCAS3, ANTXR1, BCAT1, CDC42EP5, ARC, ATP8B2, DNAAF19, FSAF1, C14orf93, ARHGAP6, ARAP3, ARHGAP18, ABL2, CARD11, BTN1A1, CDIP1, AIMP1, LIAT1, ARHGAP11A, ARHGAP5-AS1, CALR,
BMPER, ATG12, CCDC121, CPLANE1, BPNT1, C11orf91, ARF5, CCDC62, BRF2, ANKRD28, FMC1, SAMTOR, B3GALT5-AS1, ARHGEF5, BOK, ARFGEF3, AK9, APLF, ADGRA3, C1orf52, CDV3, ACBD5, CATSPER2P1, CCT7, CCDC24,
AP1M2, ACBD7, CCDC110, ADAMTSL3, BMS1P4, NDUFAF8, CBLC, C19orf48P, NAXD, SHLD1, CIMIP2C, BPTF, CCSAP, CALCOCO1, AXIN1, CCDC174, ARPIN, ABI1, C4orf36, ACTA2, BACC1, ADAMTS10, AP3B1, CCNI2, CDK5RAP1,
STMP1, BRIX1, C6orf118, ALPK3, BLVRA, LINC02913, ABI2, ADK, ARF6, RLIG1, C1QTNF2, ZNG1C, CAD, CAMK4, ACOT13, ARMCX1, C3orf36, ATP12A, C17orf75, BNIP2, GPAT4, ARL4D, ANKRD29, AIDA, ALDH18A1,
CDCA5, CAPN15, ALK, BUB3, GPAT3, ATG4C, APCDD1, ABCF3, ACY1, ANO3, AKR1B1, CDKN2D, BUD31, ARHGDIA, CCDC90B, CENPO, CBR4, ACTC1, CCNE2, ALG2, LINC03042, BYSL, AFAP1L2, BNIP3, AAK1,
CBLB, CCDC66, CCNG1, AGTR1, C11orf24, C1D, ADNP, CAGE1, ADAM33, AACS, CDC14B, C1QTNF6, EPOP, ADORA2A-AS1, BZW1, ARHGAP17, ABL1, AZIN1, ABCE1, ASB6, CCZ1, ATPAF2, AKR1E2, BRD7, ANKRD17,
ACSL3, ACTR3B, CDCA3, ADD1, CCDC93, CADPS, BLCAP, ARHGEF25, ARPP19, ATG4D, B3GNT2, ARMC8, BTG1, ATP7A, ADNP2, IRX2-DT, ATP2A2, CDH2, NOCT, CASP8AP2, BLOC1S6, CADM2, KCNJ5-AS1, IFTAP, ATG13,
CDCP1, FAAP24, BNC2, ARMC5, ACKR3, CDKN2A-AS1, CAND2, C7orf57, KYAT1, BMF, ADAMTS17, ANKRD34B, BAZ2A, B3GAT3, C7orf25, BTG2, CD70, CEBPZ, CCDC63, BSCL2, AMPH, CENPQ, CCNC, CPAP, AGPAT5,
BMP1, ATG2B, ADARB2, CDKL5, ARAF, AARS2, ABTB1, ALDH5A1, VSIR, CALCA, BTBD19, DNAAF8, ABHD12B, CENPI, BRSK1, LY6S-AS1, COQ8A, ADGRL2, PRMT2IP, ANAPC4, ARHGAP44, ATG101, PVALEF, BLOC1S3, ARHGAP11B,
CDK5, DMAC2L, C12orf56, CD82, ATG2A, ASAP1, CACNA1H, B3GNT5, CANX, BCKDK, GPR15LG, ATP6V1E1, BRCA1, CBX4, AVPR1A, C1R, ARRB2, CARD8, ACOX3, ABHD5, CBY1, ADAMTS20, FIRRM, TMEM132E-DT, ANP32B,
CCNB2, CENPL, BIRC3, C3orf52, CASP2, ATP6V1C2, AHSA1, CD274, BCL7A, ACLY, ABT1, ARHGEF10, ADSS2, ADGRB2, RIOX1, CCDC32, ATG9A, CDPF1, CENPT, CCDC12, ABCC4, C2CD4C, CCDC89, BBS5, ARL6IP5,
C19orf47, AGAP11, ATP6AP1, CDK8, ARID4B, ARHGAP40, ARHGEF1, CCNJ, C1orf216, BABAM1, CDC23, ABCD2, BEST4, ARSK, AGR2, GOLM2, AP3D1, BANF1, ACVR2B, CFAP210, ARSA, CEBPB, BCAM, UQCC6, CDC20B,
AP1M1, BNC1, CCDC81, ABCC10, C1QL3, BATF3, ARMH3, RNF32-DT, CCZ1B, C8orf82, ARSI, BRMS1L, MRNIP, CCDC136, ARL2-SNX15, ATF6, BTRC, B3GNT4, CAND1, ASF1A, BAIAP3, ARK2N, ACOT2, ABO, CAMK1D,
ASIC1, CCDC163, BBX, ATL3, AMMECR1L, ARL13B, CAMKMT, B4GALT5, CD59, AFF4, CDH1, HROB, ACAT2, ACVR1C, SELENOH, SPMIP4, AKTIP, APOL2, AQR, ASTN2, JHY, CD24, CDR2L, AFAP1, ATP11A,
ADGRL1, CDCA7L, BIRC5, CA2, C16orf46, C21orf58, ANKRD40, CDK18, ABCC13, CD151, CDKN3, APOLD1, ATP5MC3, ADCY5, ARF4, ARFGEF1, NOPCHAP1, ADGRE2, DNAAF9, CCSER1, CDR2, ADRA1D, TOP6BL, AGPAT1, ALG6,
MTRFR, ACADL, BHLHE41, BARX2, ARHGAP10, CBFA2T2, CACNA2D1, CCDC73, ASTE1, CDC42BPA, CAMTA2, ABHD2, APOO, BLMH, CD38, AGPAT3, APBB2, B3GNT8, INTS13, CDKN2AIP, BACE2, ABHD13, BEND4, ATP1A1, ACTR10,
CAPN5, CDCA2, B4GALNT3, ALG13, ATP6V0D1, ARIH2OS, AP1S1, CACNA2D2, BMP2, ALDH1B1, CDH12, CDNF, B3GNT1, BFAR, CAPNS1, ALG9, CACNB2, CCND3, CABP1, ARL6IP4, ARG2, CDAN1, ATXN10, CASD1, AKIRIN2,
C8orf33, AKT1S1, C10orf88, ANAPC7, CD81, AGO3, CBX8, BTN3A2, ALG12, CD160, ADRB2, ACTN2, B4GALT2, ACYP2, ACER2, ACSS3, ALDH1L1, ADAP1, ANKRD27, GRK3, ADGRA2, ACER3, CAPN7, ACY3, CYREN,
AFF2, ACAD9, C1RL, BAIAP2, CYBC1, BCKDHB, BMAL1, CA13, BCL11B, CCND2, BSPRY, ALAD, CD320, ARHGAP36, ATP5F1B, CAMSAP3, AP1B1, CCT6A, ADAMTS18, ATOH7, BMP8B, MICOS13, ABCB7, BHLHE40, ARHGEF37,
ARMH1, BTG4, C6orf132, BICD1, BOLA1, CCDC152, BNIP1, ALDOA, CENPU, AARSD1, COQ8B, ANXA5, PRXL2C, CALM2, CACNG4, ARPC5L, CDK6, CDC25B, CDK19, HDHD5-AS1, CCDC85B, CCDC71L, AMOT, ILRUN, ATP9A,
ARMC10, BICC1, ADAMTSL5, ATP10A, CCDC146, ALDH1L2, ANKK1, CARF, C1orf56, CAV2, AAGAB, AKAP7, ARL9, AP3S1, CDK10, ADRA2A, ADAM15, ALKBH7, ATP9B, BRPF3, ANOS1, ALDH3A2, CDC14A, BBS1, B3GALT2,
ASF1B, CCDC28A, SPRING1, ASH2L, CAPN10, ALKBH4, BSG, ARHGEF11, BBOF1, ARHGAP4, CD14, ARHGAP23, ABCC6P1, C2orf69, CCDC171, CCDC40, CDKAL1, CCDC50, ABHD10, RAB5IF, AMN, ACTR3C, AADAT, ADAMTS16, CAB39,
CCT6A2P, ATP5F1D, C1GALT1, ATAD3A, POLR1G, CDH9, BAG4, CAAP1, CCDC92, CA3, C1orf122, ARL3, BAZ1B, APOOL, CENPM, BCHE, CDADC1, AGPAT4, AIF1L, BBS12, B9D2, ALDH1A3, CASK, CCDC122, ANAPC5,
BAK1, ACSL4, ADAMTS6, TRMO, ABHD18, BMI1, ADAM8, ABCC5, AEN, CASP9, FIMP1, BCL7B, ARFGAP3, C22orf39, BMP4, ARHGEF38, ATF5, CEMIP, AXL, BEND5, TMEM268, ANKRD9, CDIN1, ARL14EP, ARID1B,
CELF6, ASCL2, BAALC, CCBE1, C5orf63, BCL2, ADM, APOE, CCDC13, APOBEC3B, ATG7, ADAM12, AMD1, ACOX1, CDC27, CENPH, ARFGEF2, ABCA3, CDKL2, ATAD5, ATP6V1C1, ATG14, ALDH16A1, CFAP97D1, ARHGAP26,
ARFIP2, ODR4, SPINDOC, LINC03040, APEX2, C2CD3, CENPA, ADGRF2P, ARMCX3, BCL7C, PIERCE1, CAMK2G, ADAMTS1, CACNA2D3, ABCB6, ACOT7, AKAP10, BRWD1, ASNS, ATP5MJ, BOLA3-DT, CACFD1, BFSP1, CFAP119, BBIP1,
ARPC1B, TMEM267, C11orf68, CADM1, GET3, AXIN2, ACADSB, CDCA4, ANTXR2, ARHGEF40, CBX2, ARVCF, ANKRD19P, CAPN1, CALR3, ANKRD36B, ARPC4, ABHD14A-ACY1, ADCK5, ASNSD1, CD109, DORIP1, AJUBA, ANGPTL2, ARMCX5,
ACO2, POPDC1-AS1, CDK2, AMT, CA7, BEND3, ANKZF1, CAPN2, C10orf53, AIFM1, CD55, ANKRD6, ATRN, ARSD, AREL1, ADRB1, ARCN1, C12orf42, BCL2L2-PABPN1, ATXN7L1, BPGM, CASR, AP1G1, BIRC6, C9orf85,
CCDC106, ATOX1, ZFTA, C1orf198, C1RL-AS1, BLOC1S5, BTBD6, AHCYL2, CDC37L1, ODAPH, ADGB, ARHGAP19-SLIT1, WDCP, C9orf72, CDIPT, BTN3A1, AUTS2, CCT5, AKAP8, ACSS1, BCL2L12, ABCB8, CDC37, ARHGEF10L, APOC1,
CCDC186, API5, RUSF1, AMER3, BTF3L4, BDH2, ATF6B, CAMKK1, BMP8A, CASP6, BORCS7-ASMT, C17orf107, AMIGO3, ADORA1, ATL2, ANKRD26P3, ADCK1, APBA1, AR, CATSPERT, C9orf43, APC, CAMK1G, APEH, SHFL,
ATP5F1E, CAPZA2, AIRIM, ALKBH3, BTBD3, C12orf71, ARF3, AVPI1, BEND6, SPOUT1, ADCY8, B3GAT2, AMIGO1, ABCA11P, CDK4, BEX5, ABHD3, CDK12, CAMK2N1, AZI2, BRAF, AHNAK2, ALX1, CDH24, ADAMTS5,
ARID1A, APH1A, ALG8, CCDC34, YWHAH-AS1, AGRN, AGBL4, BCL9L, BBS4, BCL2L13, ADAT1, AGBL2, ATP5MF, ACOT8, ANKHD1, RMP64, CFAP299, CELSR2, ARL16, C16orf86, C22orf46P, ABHD1, BARD1, ARL6IP6, CALM3,
ACTN3, SMIM29, CEBPG, BST2, MIX23, AP5Z1, CDK5RAP2, CCDC142, CCNT2, CCKBR, C14orf132, C2orf15, APIP, BCL2L2, ANLN, ANXA3, CCT8, ANKRD20A5P, BAZ2B, BMS1P1, ATF7IP, CDC42SE1, ABHD14B, CDH13, CCND1,
AEBP1, XTBD1, CDC42EP2, ATP6V1H, ABCG2, BEX2, AKAP5, ADPGK, CELF4, ARFGAP2, ANKRD12, ATP6V0E1, ADRA2B, TSLIG2, ATP1B3, C19orf25, BHLHA15, AK5, ATG16L2, ABCD3, CAPS2, DEUP1, CDC73, CAT, ATP8B1,
TWNK, ASPM, CCDC85A, ANPEP, AVPR1B, ACAD10, ASPHD1, C11orf58, APOBEC3G, TIMM29, ANKRD45, BAG3, BCLAF1, APLN, ARNT, CCAR2, CDH3, CDK11A, CCDC88A, C5orf52, CCDC28B, ALCAM, C17orf100, ALKBH2, AHNAK,
BORCS6, AGO2, CAMLG, BHLHA9, ARID4A, ANXA2, CD63, BORCS7, ACTL10, RHEX, AOPEP, MAPDA, C2orf76, BMPR1B, ACSL1, CELSR1, ASB1, SPMAP1, ACTR3, AP3B2, ARHGEF7, BRCA2, CCDC120, CBX7, AMER2,
CDO1, ARL4C, ABI3BP, ATL1, ABCB10, CFAP298, CCDC157, ADGRG2, AFF1, ADAM9, TRIR, CDKL3, CABIN1, CLBA1, CCM2, CABYR, ANKHD1-EIF4EBP3, C6orf52, ATAD2, CALCRL, C1orf74, BAHCC1, TMEM121B, ATP13A1, CD34,
CDH8, AK4, PALM2AKAP2, ADO, BTF3, ACTG1, ARMH4, ABHD17C, ALDH7A1, AGO1, ANKRD33B, AKIRIN1, C5orf24, CAMTA1, CALY, CDC42EP4, AGO4, BCS1L, CENPE, C1QTNF1, AATF, ANXA4, ARHGEF26, ADHFE1, ADRM1,
BEX4, CBX3P2, C9orf78, CCDC42, ABHD6, BEAN1, ADAM10, ACTMAP, ABHD12, CDKN1C, CCDC6, BBS9, ATM, ATP5ME, BASP1, BCR, CD2BP2, B3GALT5, CCDC9, ALKBH5, AURKB, CDK16, CCDC39, BOK-AS1, SVBP,
CAMK1, AFAP1L1, C4orf46, ADCY6, C15orf62, CDK5R1, ADAMTS15, BLM, ARHGAP5, CBFB, CANT1, AMIGO2, DCPH1, CBX3, ADI1, METTL26, CCDC51, ASAH2B, ANKS1A, ADIRF, BOC, CDA, ATP8A1, ADGRG6, ATP10D,
CARD19, CCNDBP1, KICS2, BMP6, AP3M2, BSN-DT, CENPBD1P, ADRA2C, CCNF, CA11, CA12, CFAP68, ACOT1, AMOTL1, AMFR, CCNH, BLOC1S1, C15orf40, CARM1, ATRAID, ANAPC2, C18ORF21, C1GALT1C1, BIN1, CCDC86,
CD99L2, ANKRD54, ADIPOR1, CCDC25, AKAP1, ATP6V1B2, ACP2, CENPB, CDC42, CDC5L, C19orf12, CCDC169-SOHLH2, ATIC, BTAF1, ERG28, CFAP206, ANKRD34A, ACSS2, ADAT2, CASP7, CARS2, ARAP2, CENPP, C18orf32, ADAMTS9,
ABHD17B, C9orf40, ARPC2, BECN1, BCL9, BSN, CFAP184, ALG5, BCAS4, MIR1915HG, ALDH1A2, AGFG1, CALCB, ANO8, ANG, ANO5, BGN, ARL8A, C9orf50, GRK2, BTG3, CACNA1S, CDC42EP1, ANO9, CCNL1,
CALHM2, ASB13, ANXA2R, SLIRP-OT1, CENPN, C8orf48, ARRDC1, ATP5IF1, CCDC137, ANKRD24, ANKRD30BL, DOCK8-AS1, AIFM2, ANXA11, CD47, ALYREF, ATP6V0A2, ANO2, CDKN2B, ASXL3, CARINH, EPCIP-AS1, CATSPERG, BAG2, CACHD1,
ADIPOR2, ATOH1, ATP5F1C, AJAP1, AUH, ACVR2A, PGCKA1, ALDOC, CCDC160, CD58, APLP2, AIFM3, BCDIN3D, CCS, ATP5MG, BNIP3L, RIMOC1, RTL10, BANK1, C19orf73, CASP8, B3GNT3, BBS2, ACP1, ABCB4,
AKR1B15, B4GALT3, BET1, CCDC126, A4GALT, ACVR1, CCNB1, ABHD14A, CFAP20DC, CBLN3, CD83, CARD10, AP3S2, CCDC198, ATP8A2, C12orf60, ARL2BP, ANKRD39, ANKS3, CD40, AXDND1, AHDC1, ACSF3, ARTN, ACAA2,
DIPK2A, CATSPERE, CASC15, APRT, ANKRD35, DRC2, B3GALNT1, ABTB3, CCT6A3P, BCOR, AIMP2, CACYBP, ACRBP, C1QBP, CC2D2A, ATP2A1, PAK6-AS1, LINC02693, SLF1, AGTRAP, APBB1, BMAL2, AGAP3, CDC42BPB, MYG1,
APOA1, GATD3, QTGAL, CENPS, BLVRB, CBL, CASP4, C8orf44-SGK3, AIP, CD276, C8orf76, BLOC1S5-TXNDC5, CDK7, CACNB4, ATF2, AANAT, CDK11B, BRWD1-AS1, ARHGEF17, CAP1, ARHGAP1, BRINP2, APBB3, ANP32E, BOLL,
AHCTF1, PCOTH, AGGF1, CENPC, CFAP95, CFAP300, AMDHD2, CDH6, CARHSP1, CDT1, C2CD2L, QNG1, AREG, ATP2C2, ATXN7L2, C2CD4D, AKAP13, ARPIN-AP3S2, BSDC1, PAXX, ARMC2, C2CD5, ADAMTS14, ABLIM2, ALDH1A1,
CDK20, ACOT12, ANP32A, AKR7A2, ATF7IP2, CCDC107, KNL1, ADSS1, CDC7, C12orf75, VMA22, CCDC144CP, AP2A2, C3orf80, AUNIP, ANKRD18DP, ADAMTSL4, ODAD2, AVL9, ACTN1, CALU, ASXL2, CEBPD, CDKL1, ATP5PB,
ANKRD52, AFG3L2, AURKA, AP3M1, ACSF2, BLOC1S2, ACSL6, ARL2, CD2AP, PLEKHG7, AMER1, ALPL, BRI3BP, AK1, CARD6, ATN1, FAM174C, ADAMTS9-AS2, ABHD4, CDKN2A, CARS1, C2CD4B, BCL2L11, ANAPC15, LINC02897,
CCDC102B, ACTR1B, ATF7, BRF1, BTBD10, TCIM, CCDC80, C10orf95, ADAM22, ARGLU1, CENPS-CORT, ATP5MF-PTCD1, AP5S1, LINC02908, C21orf91, ALG11, APAF1, BST1, BIVM, ANKRD20A4P, BRAP, ACTN4, BMP3, CDC16, ALDH6A1,
ANKRD20A11P, ANKRD20A3P, AAAS, ALOX5, ANKH, CDKN1B, ANGEL1, ASAP2, PEX39, MCUB, ABCA5, ARPC4-TTLL3, CACNA1E, ANKRD46, CBX1, AP4M1, ALOX15P1, CFAP276, ABHD8, ANKRD13D, CCDC127, ANKRD36, ARHGEF12, CCNB1IP1, APOL1,
CDH11, C2CD2, ASPSCR1, CBX6, CCDC82, CATSPERD, CAPRIN1, BRAT1, RPP38-DT, AP4E1, AMN1, ABHD11, ARHGAP33, CCDC43, ARMCX5-GPRASP2, ANKAR, AP5M1, CCDC22, BDNF-AS, ANKRD49, ARL6, ADAMTSL1, BRD8, CRYBG1, ARMC1,
MACIR, B3GALT6, CCNO, AP4B1, C6orf89, ANKRD44, ANKRD13B, BRK1, C19orf33, CCDC74B, CALCR, INTS15, ADAP2, CIMIP6, ANKRD37, ADAMTS19, ACADVL, CDC25C, ATAD1, CDC34, C19orf44, C11orf52, ADPRM, ACOXL, C1orf50,
BORA, CDK1, DMAC2, ACHE, ZNG1A, C20orf144, APOBEC3F, BCAP31, CELF1, C11orf96, ANKRD20A8P, ADD3, AKT2, SGF29, ANKRD18B, CCDC148, C20orf96, CCDC8, ATG10, ARL4A, BBC3, AUP1, CCR10, CDKL4, AGBL3,
CCDC134, ALG1, CCNA2, APPL1, B3GALT4, AKAP11, APOBEC3C, ALG14, ANGEL2, ATP5MC1, SNHG32, NAXE, ACAP2, CCDC88C, BAX, CENPF, S1PR3, BCL10, ABAT, BICD2, BRMS1, APTX, CCDC102A, CASP3, ARHGEF26-AS1,
C6orf141, C22orf15, BRPF1, AK7, BRINP3, CSTPP1, AMZ2, B4GALT4, CD44, ABHD17A, CC2D1B, BMP7, BRINP1, ARAP1, CCDC18, ACAD8, ADAR, CD74, ATMIN, ATP6V0C, ARFIP1, CCDC138, ANKRD50, BIRC2, BICDL1,
BAP1, ARHGEF16, C19orf53, CCNI, ANKRD13C, AP1G2, BCL2L10, BAMBI, BBLN, BTBD1, CASZ1, C12orf57, ADAMTS7, CDKN2C, ATG16L1, BANP, ADGRG1, BCRP3, ACTR8, CCDC144BP, ADRA1A, ATOH8, ARHGEF19, ALKBH6, BRWD3,
C1QL4, ADGRF3, ARRDC4, LMTK1, ODAD1, CDCA7, CADPS2, CD1D, CDC25A, ATXN1L, TLE5, ALOXE3, AKR1A1, ACBD6, ARHGAP22, B9D1, C8orf34, ARHGEF9, CDYL2, ASCL1, AMOTL2, ACTR2, ASPHD2, BMP2K, ANK2,
CD302, ANKMY2, ARHGAP29, CDS2, ASAH1, AGFG2, AGBL5, APPBP2, CC2D2B, B3GAT1, C6orf120, ARHGAP12, CCDC97, AVEN, C2CD4A, CAPZA1, C17orf58, C8orf58, CFAP157, ZNF22-AS1, ANKS6, AASDHPPT, ART5, WASHC3, CFAP263,
B3GNT7, CDK5R2, AARS1, AHI1, CEP15, B2M, MEIOC, BOP1, ANKLE1, APOM, C3orf38, AQP3, ARID2, C9orf163, CDK2AP2, AMDHD1, APP, CCDC69, C3orf70, CDKN2B-AS1, BBS7, ASGR1, ADGRB3, CC2D1A, CBLN1,
ARL5A, ABTB2, CDRT15P3, BMPR2, ADRA1B, BDNF, ACCS, CCDC57, CDH18, C3orf62, HOATZ, ANK3, B4GALNT2, AJM1, CAMK2D, CA8, AHCYL1, ATP5PD, CCDC38, CCNE1, AS3MT, CARNMT1, CCDC180, CABLES2, CACNA1G,
BRI3, ADAT3, CCNG2, AMACR, ACD, ASTN1, CD9, ALS2CL, ANKMY1, CDC26, ANKDD1A, STUM, CCDC185, RMC1, ARMC6, APCDD1L, BTBD2, BCL3, BCAP29, CDK17, CD200, AKIP1, HPF1, C14orf119, ABLIM3,
ASH1L, BAIAP2L1, AASDH, ANO6, ARHGEF28, ABCA7, ARV1, ATAD3B, CCDC167, ATP2A3, C2orf72, ABCA2, CACTIN, C11orf65, AQP11, ARHGAP42, CBARP, ANKRD16, BLNK, PGGHG, ACVRL1, AHR, CCDC15, MTRES1, BROX,
ARID3B, CDHR2, ABCD4, C1orf35, BCL11A, CCDC169, CAST, CDS1, ATRIP, ADGRL4, ANKIB1, ALAS1, ANKRD65, COXFA4L3, ARHGAP20, ACOT9, ACTR5, BICDL2, ADGRE5, C1orf21, APLP1, C8orf44, AGPS, C11orf71, AK8,
AKT1, B3GNT9, CCDC112, ADAMTS2, ANGPTL5, ARHGAP31, ATXN8OS, CCDC7, ADH5, ADARB1, BTBD7, BDKRB2, LINC02875, CD8A, ANKRD11, ACO1, ARRB1, RBIS, CAMSAP2, ASCC2, ATXN1, ATXN7L3, CARNS1, C1orf87, ARID3A,
ALG10, ASS1, CALCOCO2, AIG1, ATP1A1-AS1, C4orf33, ATF3, BCCIP, BEGAIN, CDC123, ACTR1A

Gene set: H3K4me3_kidney epithelial cell_hg19_1
